MEX3C (Homo sapiens): relations recorded in curated interaction databases

MEX3C interacts with ADAR (BioGRID) [PMID 26471122]; AIFM1 (BioGRID) [PMID 26471122]; ALYREF (BioGRID) [PMID 28982131]; AP2A1 (BioGRID) [PMID 26471122, 28982131, 32460013]; AP2A2 (BioGRID) [PMID 26471122]; AP2B1 (IntAct/BioGRID) [PMID 22863774, 26471122, 28982131, 32460013]; AP2M1 (BioGRID) [PMID 28982131]; ATAD3A (BioGRID) [PMID 26471122]; ATXN2L (BioGRID) [PMID 26471122]; BMS1 (BioGRID) [PMID 26471122]; CAD (IntAct/BioGRID) [PMID 22863774, 26471122]; CAPRIN1 (IntAct) [PMID 22863774]; CC2D1A (IntAct) [PMID 22863774]; CCAR2 (BioGRID) [PMID 26471122]; CNOT1 (BioGRID) [PMID 26471122]; CNOT3 (BioGRID) [PMID 26471122]; CNOT7 (BioGRID) [PMID 26471122, 36112698]; CUL3 (BioGRID) [PMID 35563538]; DAP3 (IntAct) [PMID 22863774]; DDX17 (IntAct) [PMID 22863774]; DDX21 (IntAct) [PMID 22863774]; DDX39A (BioGRID) [PMID 32393512]; DDX3X (IntAct) [PMID 22863774]; DDX5 (IntAct) [PMID 22863774]; DHX30 (IntAct) [PMID 22863774].
MEX3C interacts with DHX37 (BioGRID) [PMID 26471122]; DHX57 (IntAct) [PMID 22863774]; DHX9 (IntAct/BioGRID) [PMID 22863774, 28982131]; EEF1A1 (IntAct/BioGRID) [PMID 22863774, 26471122]; EIF3A (BioGRID) [PMID 26471122]; ELAVL1 (BioGRID) [PMID 19322201]; ESR2 (BioGRID) [PMID 29509190]; FAM98A (IntAct) [PMID 22863774]; FBXO45 (BioGRID) [PMID 32460013]; G3BP1 (IntAct) [PMID 22863774]; GEMIN5 (IntAct) [PMID 22863774]; GIGYF2 (BioGRID) [PMID 26471122]; GLE1 (BioGRID) [PMID 26471122]; GTPBP1 (BioGRID) [PMID 26471122]; HADHA (IntAct) [PMID 22863774]; HADHB (IntAct) [PMID 22863774]; HDLBP (IntAct/BioGRID) [PMID 22863774, 36244648]; HLA-A (BioGRID) [PMID 28808060, 36112698]; HNRNPA1 (IntAct) [PMID 22863774]; HNRNPR (IntAct) [PMID 22863774]; HNRNPUL1 (IntAct) [PMID 22863774]; HNRNPUL2 (BioGRID) [PMID 26471122]; HSPA5 (BioGRID) [PMID 26471122]; HSPH1 (IntAct) [PMID 22863774]; IGF2BP1 (IntAct) [PMID 22863774].
MEX3C interacts with ILF2 (IntAct/BioGRID) [PMID 22863774, 28982131]; ILF3 (BioGRID) [PMID 26471122]; IQGAP1 (IntAct) [PMID 22863774]; IRS4 (IntAct) [PMID 22863774]; LENG8 (BioGRID) [PMID 26471122]; LINC00839 (BioGRID) [PMID 30631154]; LMO2 (IntAct/BioGRID) [PMID 28514442, 33961781]; LRPPRC (IntAct/BioGRID) [PMID 22863774, 26471122]; MARK3 (BioGRID) [PMID 26471122]; MATR3 (IntAct) [PMID 22863774]; MEX3B (BioGRID) [PMID 32460013]; MEX3D (BioGRID) [PMID 32460013]; MRPS27 (IntAct) [PMID 22863774]; MRPS30 (BioGRID) [PMID 26471122]; MRPS31 (IntAct) [PMID 22863774]; MTHFD1 (BioGRID) [PMID 26471122]; MYCBP2 (IntAct/BioGRID) [PMID 22863774, 26471122, 32460013]; MYO1C (BioGRID) [PMID 26471122]; NAT10 (IntAct) [PMID 22863774]; NOL6 (BioGRID) [PMID 26471122]; NPM1 (IntAct) [PMID 22863774]; NUDCD1 (IntAct) [PMID 29021621]; NUFIP2 (BioGRID) [PMID 26471122]; NXF1 (IntAct/BioGRID) [PMID 22863774, 26471122]; PABPC1 (IntAct/BioGRID) [PMID 18779327, 22863774, 28982131, 32460013].
MEX3C interacts with PAN2 (BioGRID) [PMID 26471122]; PARP1 (IntAct) [PMID 22863774]; PCBP1 (BioGRID) [PMID 27684187]; PIP (BioGRID) [PMID 33961781]; PIP4K2A (IntAct/BioGRID) [PMID 28514442, 33961781]; POLRMT (BioGRID) [PMID 26471122]; PPIE (BioGRID) [PMID 27684187]; PPP2R1A (BioGRID) [PMID 36112698]; PRKDC (BioGRID) [PMID 26471122]; PRPF19 (BioGRID) [PMID 32460013]; PRPF6 (BioGRID) [PMID 26471122]; PRPF8 (IntAct/BioGRID) [PMID 22863774, 26471122]; PTBP1 (IntAct) [PMID 22863774]; PTEN (BioGRID) [PMID 30631154, 30741721]; RAF1 (BioGRID) [PMID 36244648]; RBM10 (IntAct) [PMID 22863774]; RBM14 (IntAct) [PMID 22863774]; RBM19 (BioGRID) [PMID 26471122]; RIGI (BioGRID) [PMID 24706898]; RO60 (IntAct) [PMID 22863774]; RPL12 (IntAct) [PMID 22863774]; RPL13A (IntAct) [PMID 22863774]; RPL22 (IntAct) [PMID 22863774]; RPL24 (IntAct) [PMID 22863774]; RPL3 (IntAct) [PMID 22863774].
MEX3C interacts with RPLP0 (IntAct) [PMID 22863774]; RPS10 (IntAct) [PMID 22863774]; RPS12 (IntAct) [PMID 22863774]; RPS14 (IntAct) [PMID 22863774]; RPS16 (IntAct) [PMID 22863774]; RPS17 (IntAct) [PMID 22863774]; RPS18 (IntAct) [PMID 22863774]; RPS19 (IntAct) [PMID 22863774]; RPS2 (IntAct) [PMID 22863774]; RPS28 (IntAct) [PMID 22863774]; RPS3 (IntAct) [PMID 22863774]; RPS3A (IntAct) [PMID 22863774]; RPS4X (IntAct) [PMID 22863774]; RPS5 (IntAct) [PMID 22863774]; RPS6 (IntAct) [PMID 22863774]; RPS9 (IntAct) [PMID 22863774]; SAFB2 (BioGRID) [PMID 26471122]; SFN (IntAct) [PMID 36931259]; SLC25A3 (IntAct) [PMID 22863774]; SLC25A5 (IntAct) [PMID 22863774]; SMC1A (IntAct) [PMID 22863774]; SMC2 (IntAct) [PMID 22863774]; SMC3 (IntAct) [PMID 22863774]; SMC4 (IntAct) [PMID 22863774]; SNRNP200 (IntAct) [PMID 22863774].
MEX3C interacts with SOCS3 (BioGRID) [PMID 36112698]; SOX2 (BioGRID) [PMID 34732716]; SSBP1 (IntAct) [PMID 22863774]; STUB1 (BioGRID) [PMID 32460013]; TNFRSF1A (BioGRID) [PMID 36112698]; TRIM28 (IntAct/BioGRID) [PMID 22863774, 26471122]; TUBB4B (IntAct) [PMID 22863774]; UBA1 (BioGRID) [PMID 30631154]; UBE2D2 (BioGRID) [PMID 29643511, 30095198]; UBE2D3 (BioGRID) [PMID 30095198]; UBE2L3 (BioGRID) [PMID 29643511]; UBE2N (BioGRID) [PMID 30631154]; UBE2S (BioGRID) [PMID 30631154]; UBE2V1 (BioGRID) [PMID 30631154]; USP7 (IntAct/BioGRID) [PMID 22863774]; USP9X (IntAct) [PMID 22863774]; WDR6 (IntAct/BioGRID) [PMID 22863774, 26471122]; XPO1 (BioGRID) [PMID 26673895]; YWHAE (IntAct/BioGRID) [PMID 22863774, 28982131, 32460013, 36931259]; YWHAH (IntAct/BioGRID) [PMID 18779327, 28514442, 33961781]; YWHAQ (IntAct) [PMID 22863774]; ZC3HAV1 (IntAct/BioGRID) [PMID 22863774, 26471122]; ZNF574 (BioGRID) [PMID 26471122].